Organism: Homo sapiens
Source: DrugCentral

Targets (4):
- ERBB3 (erb-b2 receptor tyrosine kinase 3): inhibitor; mechanism of action; pIC50 8.16; kinase
- ERBB2 (erb-b2 receptor tyrosine kinase 2): inhibitor; mechanism of action; pIC50 8.16; kinase
- ERBB4 (erb-b2 receptor tyrosine kinase 4): inhibitor; pIC50 6.5; kinase
- EGFR (epidermal growth factor receptor): inhibitor; pIC50 6.35; kinase

Compound: tucatinib
